Transcription factor: HNF4A (hepatocyte nuclear factor 4 alpha)
Species: Homo sapiens
Database: DoRothEA
Confidence scale: A (highest, curated) to E (lowest, predicted from motifs or co-expression)

Confidence A, negative mode of regulation (5):
ABCG8, ABCG5, CYP7A1, GFER, GH1

Confidence A, positive mode of regulation (79):
ACOT13, SELENOP, FABP2, CLDN4, ABCC6, UGT1A6, EBP, SERPINA1, SLC2A2, CYP8B1, NELL2, APOA1, CYP2C9, GHR, APOA2, AKR1C4, LIPC, CYP2D6, TBP, RNASE2, EPHX1, G6PC3, G6PC1, PKLR, PRPF3,
PROZ, PPARA, SOAT2, DSC2, CEACAM1, BPHL, EFHD1, ANK3, VEGFD, PCK1, CYP2B6, ALDH6A1, GPR39, TGFA, F2, EPHX2, EPO, SHBG, SLC26A3, APOB, C3, PCSK9, NPC1L1, EPS15L1, UGT2B7,
NR1I2, HNF1A, SERPINC1, UGT1A9, CDKN1A, ADAMTS1, APOC3, CYP3A4, ABCC2, CEBPA, PROS1, SLC22A6, CYP27A1, MME, SULT2A1, TCF7L2, TASP1, CYP26A1, LDLR, GUCY2C, CYP2C8, ACAT2, ALDOB, PCK2, F10,
C1QTNF5, AFP, APOA4, MYC
